Adams-Oliver syndrome 2
Homo sapiens, GenCC gene-disease validity submissions

Identifier: MONDO:0013635

Genes (1):
- DOCK6 (dedicator of cytokinesis 6): strong (autosomal recessive, Labcorp Genetics (formerly Invitae)) PMID:21820096 PMID:23522784; strong (autosomal recessive, G2P) PMID:21820096 PMID:28884918; strong (autosomal recessive, PanelApp Australia) PMID:21820096 PMID:23522784
